Organism: Danio rerio
Source: Alliance of Genome Resources curated wild-type expression (part 1 of 2)
Aspect: zebrafish anatomy

Genes expressed here (1205):
- abcc1: (Adult, RT-PCR) PMID:20842442
- abcc4: (Adult, RT-PCR) PMID:25478949
- abcc5: (Adult, RT-PCR) PMID:20869459
- abhd12: (Adult, RT-PCR) PMID:27890673
- ace: (Adult, RT-PCR) PMID:38891786
- ace2: (Adult, RT-PCR) PMID:40813900
- acmsd (aminocarboxymuconate semialdehyde decarboxylase): (Adult, RT-PCR) PMID:40346140
- acox1: (Adult, RT-PCR) PMID:17090698
- acsl1a (acyl-CoA synthetase long chain family member 1a): (Adult, RT-PCR) PMID:24330521
- acsl1b: (Adult, RT-PCR) PMID:24330521
- acsl2: (Adult, RT-PCR) PMID:24330521
- acsl3a (acyl-CoA synthetase long chain family member 3a): (Adult, RT-PCR) PMID:24330521
- acsl3b: (Adult, RT-PCR) PMID:24330521
- acsl4a (acyl-CoA synthetase long chain family member 4a): (Adult, RT-PCR) PMID:24330521
- acsl4b (acyl-CoA synthetase long chain family member 4b): (Adult, RT-PCR) PMID:24330521
- acsl5: (Adult, RT-PCR) PMID:24330521
- acsl6: (Adult, RT-PCR) PMID:24330521
- acta2: (Adult, RT-PCR) PMID:38242380
- actb1: (Adult, RT-PCR) PMID:16996591
- actb2: (Adult, RT-PCR) PMID:28514663
- acvr2ba: (Adult, RT-PCR) PMID:10459865
- adad1: (Adult, RT-PCR) PMID:37552671
- adamts10: (Adult, RT-PCR) PMID:25879701
- adamts12: (Adult, RT-PCR) PMID:25879701
- adamts14: (Adult, RT-PCR) PMID:25879701
- adamts15a: (Adult, RT-PCR) PMID:25879701
- adamts16: (Adult, RT-PCR) PMID:25879701
- adamts17: (Adult, RT-PCR) PMID:25879701
- adamts18: (Adult, RT-PCR) PMID:25879701
- adamts2a: (Adult, RT-PCR) PMID:25879701
- adamts3: (Adult, RT-PCR) PMID:25879701
- adamts5 (ADAM metallopeptidase with thrombospondin type 1 motif, 5 (aggrecanase-2)): (Adult, RT-PCR) PMID:25879701
- adamts6: (Adult, RT-PCR) PMID:25879701
- adamts7: (Adult, RT-PCR) PMID:25879701
- adamts8a: (Adult, RT-PCR) PMID:25879701
- adamts9: (Adult, RNA in situ) PMID:25879701
- adap2: (Adult, RT-PCR) PMID:24711647
- adcyap1a: (Adult, RT-PCR) PMID:31031705
- adcyap1b (adenylate cyclase activating polypeptide 1b): (Adult, RT-PCR) PMID:29535004
- adcyap1r1a: (Adult, RT-PCR) PMID:15713535; (Adult, RT-PCR) PMID:18757498
- adgra1a (adhesion G protein-coupled receptor A1a): (Adult, RT-PCR) PMID:25715737
- adgra1b: (Adult, RT-PCR) PMID:25715737
- adgra2: (Adult, RT-PCR) PMID:25715737
- adgra3: (Adult, RT-PCR) PMID:25715737
- adgrb1a: (Adult, RT-PCR) PMID:25715737
- adgrb3: (Adult, RT-PCR) PMID:25715737
- adgrd1 (adhesion G protein-coupled receptor D1): (Adult, RT-PCR) PMID:25715737
- adgrd2: (Adult, RT-PCR) PMID:25715737
- adgre10 (adhesion G protein-coupled receptor E10): (Adult, RT-PCR) PMID:25715737
- adgre11: (Adult, RT-PCR) PMID:25715737
- adgre12: (Adult, RT-PCR) PMID:25715737
- adgre13: (Adult, RT-PCR) PMID:25715737
- adgre14: (Adult, RT-PCR) PMID:25715737
- adgre17: (Adult, RT-PCR) PMID:25715737
- adgre18: (Adult, RT-PCR) PMID:25715737
- adgre19: (Adult, RT-PCR) PMID:25715737
- adgre5a: (Adult, RT-PCR) PMID:25715737
- adgre5b.1: (Adult, RT-PCR) PMID:25715737
- adgre5b.2: (Adult, RT-PCR) PMID:25715737
- adgre5b.3: (Adult, RT-PCR) PMID:25715737
- adgre6: (Adult, RT-PCR) PMID:25715737
- adgre7: (Adult, RT-PCR) PMID:25715737
- adgre8: (Adult, RT-PCR) PMID:25715737
- adgre9 (adhesion G protein-coupled receptor E9): (Adult, RT-PCR) PMID:25715737
- adgrf10: (Adult, RT-PCR) PMID:25715737
- adgrf3a: (Adult, RT-PCR) PMID:25715737
- adgrf3b: (Adult, RT-PCR) PMID:25715737
- adgrf6 (adhesion G protein-coupled receptor F6): (Adult, RT-PCR) PMID:25715737
- adgrf7: (Adult, RT-PCR) PMID:25715737
- adgrf8: (Adult, RT-PCR) PMID:25715737
- adgrf9: (Adult, RT-PCR) PMID:25715737
- adgrg1: (Adult, RT-PCR) PMID:25715737
- adgrg10: (Adult, RT-PCR) PMID:25715737
- adgrg11: (Adult, RT-PCR) PMID:25715737
- adgrg12: (Adult, RT-PCR) PMID:25715737
- adgrg2b: (Adult, RT-PCR) PMID:25715737
- adgrg3: (Adult, RT-PCR) PMID:25715737
- adgrg4a: (Adult, RT-PCR) PMID:25715737
- adgrg4b: (Adult, RT-PCR) PMID:25715737
- adgrg6: (Adult, RT-PCR) PMID:25715737
- adgrg7.1: (Adult, RT-PCR) PMID:25715737
- adgrg7.2: (Adult, RT-PCR) PMID:25715737
- adgrg9: (Adult, RT-PCR) PMID:25715737
- adgrl1b: (Adult, RT-PCR) PMID:25715737
- adgrl2b.1: (Adult, RT-PCR) PMID:25715737
- adgrl4: (Adult, RT-PCR) PMID:25715737
- adgrv1: (Adult, RT-PCR) PMID:25715737
- adrb1: (Adult, RT-PCR) PMID:19540320
- adrb2a: (Adult, RT-PCR) PMID:19540320
- ago1 (argonaute RISC component 1): (Adult, RT-PCR) PMID:21556854
- ago2: (Adult, RT-PCR) PMID:21556854
- ago3a: (Adult, RT-PCR) PMID:21556854
- ago3b: (Adult, RT-PCR) PMID:21556854
- ago4: (Adult, RT-PCR) PMID:21556854
- ahi1: (Adult, RT-PCR) PMID:16817020
- ahsa1a: (Adult, RT-PCR) PMID:35830921
- ahsa1b: (Adult, RT-PCR) PMID:35830921
- aldh1a2: (Adult, RT-PCR) PMID:33589679; (Adult, RT-PCR) PMID:25687389; 5 more
- aldh1a3: (Adult, RT-PCR) PMID:25966166; (Adult, RT-PCR) PMID:25687389
- alk (ALK receptor tyrosine kinase): (Adult, RT-PCR) PMID:23667670
- ambra1a: (Adult, RT-PCR) PMID:37106439
- ambra1b: (Adult, RT-PCR) PMID:37106439
- amer1: (Adult, RT-PCR) PMID:31290212
- amer2: (Adult, RT-PCR) PMID:31290212
- amer3: (Adult, RT-PCR) PMID:31290212
- amh: (Adult, RNA in situ) PMID:17937319; (Adult, RNA in situ) PMID:30300574; 29 more
- amph: (Adult, RT-PCR) PMID:26927518
- ankef1a: (Adult, RT-PCR) PMID:31520739
- ankef1b (ankyrin repeat and EF-hand domain containing 1b): (Adult, RT-PCR) PMID:31520739
- ankrd45: (Adult, RT-PCR) PMID:31208154
- ap1g1: (Adult, RT-PCR) PMID:37108275
- ap1m1: (Adult, RT-PCR) PMID:20652956
- apln: (Adult, RT-PCR) PMID:30631305
- aplnra: (Adult, RT-PCR) PMID:30631305
- aplnrb: (Adult, RT-PCR) PMID:30631305
- aplp2: (Adult, RT-PCR) PMID:22275008
- appa: (Adult, RT-PCR) PMID:22275008
- aqp10b: (Adult, RT-PCR) PMID:20149227
- aqp12: (Adult, RT-PCR) PMID:20149227
- aqp1a.1 (aquaporin 1 (Colton blood group) a, tandem duplicate 1): (Adult, RT-PCR) PMID:20149227
- aqp1a.2 (aquaporin 1 (Colton blood group) a, tandem duplicate 2): (Adult, RT-PCR) PMID:20149227
- aqp3a: (Adult, RT-PCR) PMID:20149227
- aqp3b: (Adult, RT-PCR) PMID:20149227
- aqp4 (aquaporin 4): (Adult, RT-PCR) PMID:20149227
- aqp7: (Adult, RT-PCR) PMID:20149227
- aqp8a.1: (Adult, RT-PCR) PMID:20149227
- ar: (Adult, RT-PCR) PMID:39475794; (Adult, RT-PCR) PMID:17942797; 9 more
- arl15b: (Adult, RT-PCR) PMID:29093028
- arl4aa: (Adult, RT-PCR) PMID:32220330
- asah1b: (Adult, RNA-seq) PMID:34083748
- asb11 (ankyrin repeat and SOCS box containing 11): (Adult, RT-PCR) PMID:22512762
- asgr1a: (Adult, RT-PCR) PMID:31689552
- asip1: (Adult, RT-PCR) PMID:36290123
- asip2b: (Adult, RT-PCR) PMID:36290123; (Adult, RT-PCR) PMID:20980662
- atp2b1b: (Adult, RT-PCR) PMID:17915033
- atp2b2: (Adult, RT-PCR) PMID:17915033
- atp2b3a: (Adult, RT-PCR) PMID:17915033
- atp2b4 (ATPase plasma membrane Ca2+ transporting 4): (Adult, RT-PCR) PMID:17915033
- atp5f1a: (Adult, RT-PCR) PMID:31518507
- atp6ap1b: (Adult, RT-PCR) PMID:23375000
- atp6v0ca (ATPase H+ transporting V0 subunit ca): (Adult, RT-PCR) PMID:23375000
- atp6v0d1: (Adult, RT-PCR) PMID:23375000
- atp6v1e1b: (Adult, RT-PCR) PMID:23375000
- atp6v1h: (Adult, RT-PCR) PMID:23375000
- avp: (Adult, RT-PCR) PMID:38928267; (Adult, RNA in situ) PMID:41465365
- avpr1aa (arginine vasopressin receptor 1Aa): (Adult, RT-PCR) PMID:41465365; (Adult, RT-PCR) PMID:38928267
- avpr1ab: (Adult, RT-PCR) PMID:41465365; (Adult, RT-PCR) PMID:38928267
- avpr2aa: (Adult, RT-PCR) PMID:41465365; (Adult, RT-PCR) PMID:38928267
- avpr2ab: (Adult, RT-PCR) PMID:41465365; (Adult, RT-PCR) PMID:38928267
- avpr2l: (Adult, RT-PCR) PMID:41465365; (Adult, RT-PCR) PMID:38928267
- axin2: (Adult, RT-PCR) PMID:30300574
- bbc3: (Adult, RT-PCR) PMID:23349637
- bbs1: (Adult, RT-PCR) PMID:24069149
- bdnf: (Adult, RT-PCR) PMID:39475794; (Adult, immunohistochemistry) PMID:39475794
- bmi1a (BMI1 proto-oncogene, polycomb ring finger a): (Adult, RT-PCR) PMID:29985950
- bmp15: (Adult, RT-PCR) PMID:34932120; (Adult, RT-PCR) PMID:16210364; 1 more
- bmp16: (Adult, RT-PCR) PMID:26341094
- bmp2a: (Adult, RT-PCR) PMID:26341094
- bmp2b: (Adult, RT-PCR) PMID:26341094
- bmp4: (Adult, RT-PCR) PMID:26341094
- bmpr1bb: (Adult, RT-PCR) PMID:21775673
- bmpr2b: (Adult, RNA in situ) PMID:31399485
- bnc1: (Adult, RT-PCR) PMID:19956727
- bnc2: (Adult, RT-PCR) PMID:19956727
- brca2: (Juvenile:Days 30-44, RNA in situ) PMID:21483806; (Larval:Days 21-29, RNA in situ) PMID:21483806
- ca10a: (Adult, RT-PCR) PMID:26218428
- ca10b: (Adult, RT-PCR) PMID:26218428
- ca15a: (Adult, RT-PCR) PMID:18322140
- ca2: (Adult, RT-PCR) PMID:18322140; (Adult, RT-PCR) PMID:29738878
- cacnb2a: (Adult, RT-PCR) PMID:18419826
- cacnb2b: (Adult, RT-PCR) PMID:18419826
- cacnb4a: (Adult, RT-PCR) PMID:18682574
- cacnb4b: (Adult, RT-PCR) PMID:18682574
- cahz (carbonic anhydrase): (Adult, RT-PCR) PMID:18322140
- calcr: (Adult, RT-PCR) PMID:21542008
- calcrl2: (Adult, RT-PCR) PMID:21542008
- calcrla: (Adult, RT-PCR) PMID:21542008
- calcrlb: (Adult, RT-PCR) PMID:21542008
- camk1da (calcium/calmodulin dependent protein kinase IDa): (Adult, RT-PCR) PMID:24099663
- camk1db: (Adult, RT-PCR) PMID:24099663
- canx: (Adult, RT-PCR) PMID:23873374
- casp3a: (Adult, RT-PCR) PMID:41465365; (Adult, RT-PCR) PMID:28856758; 1 more
- casp8: (Adult, RT-PCR) PMID:31669651
- casp9: (Adult, RT-PCR) PMID:33589679
- casr: (Adult, RT-PCR) PMID:24381181
- catip: (Adult, RT-PCR) PMID:24475127
- cbx2: (Adult, RT-PCR) PMID:32230868
- cbx3a: (Adult, RT-PCR) PMID:25985063
- cbx4: (Adult, RT-PCR) PMID:32230868
- cbx6a: (Adult, RT-PCR) PMID:32230868
- cbx6b: (Adult, RT-PCR) PMID:32230868
- cbx7a: (Adult, RT-PCR) PMID:32230868
- cbx7b: (Adult, RT-PCR) PMID:32230868
- cbx8a: (Adult, RT-PCR) PMID:32230868
- cbx8b: (Adult, RT-PCR) PMID:32230868
- ccdc57: (Adult, RT-PCR) PMID:36669737
- ccnb1: (Adult, RT-PCR) PMID:38242380
- ccnb2: (Adult, RT-PCR) PMID:17374843
- ccnb3: (Adult, western) PMID:21402175; (Adult, immunohistochemistry) PMID:21402175
- ccnd2a: (Adult, RT-PCR) PMID:29849943
- ccndbp1: (Juvenile:Days 30-44, western) PMID:26107180
- ccng1: (Adult, RT-PCR) PMID:23349637; (Juvenile:Days 30-44, RT-PCR) PMID:23349637
- ccng2: (Adult, RT-PCR) PMID:17374843
- ccnh: (Adult, RT-PCR) PMID:17287831
- cd180: (Adult, RT-PCR) PMID:25681741
- cd248b: (Adult, RT-PCR) PMID:40097701
- cd28: (Adult, RT-PCR) PMID:33309050
- cdc20: (Adult, RT-PCR) PMID:38242380
- cdk1: (Adult, RT-PCR) PMID:39243300
- cdk10: (Adult, RT-PCR) PMID:23902762
- cdk21: (Adult, RT-PCR) PMID:30763280; (Adult, RNA in situ) PMID:30763280
- cdk6: (Adult, RNA in situ) PMID:30763280; (Adult, RT-PCR) PMID:30763280
- cdk7 (cyclin dependent kinase 7): (Adult, RT-PCR) PMID:17287831
- cdkl1: (Adult, RT-PCR) PMID:21747697
- cdkl5: (Adult, RT-PCR) PMID:26927518
- cdkn1a: (Adult, RT-PCR) PMID:23349637
- cdt1: (Adult, RNA-seq) PMID:37961805
- ceacam1: (Adult, RT-PCR) PMID:34252160
- cel.1: (Adult, RT-PCR) PMID:33662568
- cel.2: (Adult, RT-PCR) PMID:33662568
- celf1 (cugbp, Elav-like family member 1): (Adult, western) PMID:16168720
- celsr1b: (Adult, RT-PCR) PMID:25715737
- cep55l: (Adult, RT-PCR) PMID:25667221
- cfap418: (Adult, RT-PCR) PMID:27008867
- cfp: (Adult, RT-PCR) PMID:23416932
- cga: (Adult, RT-PCR) PMID:36801393
- chd5: (Adult, RT-PCR) PMID:26092436
- chd7: (Adult, RT-PCR) PMID:27418670
- chn1: (Adult, western) PMID:16569702; (Adult, RT-PCR) PMID:38242380
- cimap1b: (Adult, RT-PCR) PMID:41465365; (Adult, RT-PCR) PMID:31693487; 2 more
- cimap1d: (Adult, RT-PCR) PMID:19936986; (Larval:Days 21-29, RNA in situ) PMID:19936986
- clasp2: (Adult, RT-PCR) PMID:38066968
- clcn2a: (Adult, RT-PCR) PMID:25236920
- clcn2b: (Adult, RT-PCR) PMID:25236920
- clcn2c: (Adult, RT-PCR) PMID:25236920
- cldn10b: (Adult, RT-PCR) PMID:23726886
- cldn11a: (Adult, RT-PCR) PMID:23726886
- cldn11b: (Adult, RT-PCR) PMID:20553723; (Adult, RT-PCR) PMID:23726886
- cldn12: (Adult, RT-PCR) PMID:23726886; (Adult, RT-PCR) PMID:20553723
- cldn15a: (Adult, RT-PCR) PMID:20553723; (Adult, RT-PCR) PMID:23726886
- cldn15la: (Adult, RT-PCR) PMID:20553723
- cldn2: (Adult, RT-PCR) PMID:23726886; (Adult, RT-PCR) PMID:20553723
- cldn20: (Adult, RT-PCR) PMID:23726886
- cldn29: (Adult, RT-PCR) PMID:23726886
- cldn30: (Adult, RT-PCR) PMID:23726886
- cldn33a: (Adult, RT-PCR) PMID:23726886
- cldn33b (claudin 33b): (Adult, RT-PCR) PMID:23726886
- cldn3a: (Adult, RT-PCR) PMID:23726886
- cldn3c: (Adult, RT-PCR) PMID:23726886; (Adult, RT-PCR) PMID:20553723
- cldn3d: (Adult, RT-PCR) PMID:23726886
- cldn5a: (Adult, RT-PCR) PMID:23726886
- cldn5b: (Adult, RT-PCR) PMID:23726886
- cldn7a: (Adult, RT-PCR) PMID:23726886
- cldn7b (claudin 7b): (Adult, RT-PCR) PMID:20553723; (Adult, RT-PCR) PMID:23726886
- cldn8.1: (Adult, RT-PCR) PMID:20553723
- cldn8.3: (Adult, RT-PCR) PMID:23726886
- cldna (claudin a): (Adult, RT-PCR) PMID:23726886
- cldnb (claudin b): (Adult, RT-PCR) PMID:23726886; (Adult, RT-PCR) PMID:20553723
- cldnd: (Adult, RT-PCR) PMID:20553723
- cldng: (Adult, RT-PCR) PMID:23726886; (Adult, RT-PCR) PMID:20553723
- cldni: (Adult, RT-PCR) PMID:23726886
- clrn2: (Adult, RT-PCR) PMID:33496845
- clu: (Adult, RT-PCR) PMID:21385939
- cmah: (Adult, RT-PCR) PMID:30405127
- cmasa: (Adult, RT-PCR) PMID:30405127
- cmasb: (Adult, RT-PCR) PMID:30405127
- cnga2a: (Adult, RT-PCR) PMID:16887101
- cnga3a: (Adult, RT-PCR) PMID:16887101
- cngk: (Adult, immunohistochemistry) PMID:26650356; (Adult, western) PMID:26650356
- cnnm2a: (Adult, RT-PCR) PMID:23636770
- cnnm2b: (Adult, RT-PCR) PMID:23636770
- cnot3a: (Adult, RT-PCR) PMID:31231471
- cnot3b: (Adult, RT-PCR) PMID:31231471
- comta: (Adult, RNA in situ) PMID:28844929
- cox8a: (Adult, RT-PCR) PMID:38242380
- cped1: (Adult, RT-PCR) PMID:39776615
- crabp2a: (Adult, RT-PCR) PMID:15661643; (Adult, RT-PCR) PMID:23458901
- crhb: (Adult, RT-PCR) PMID:17912740
- crhr1: (Adult, RT-PCR) PMID:33503614
- crp1: (Adult, RT-PCR) PMID:25985063
- csf3a: (Adult, RT-PCR) PMID:24128862
- csf3b: (Adult, RT-PCR) PMID:24128862
- csf3r: (Adult, RT-PCR) PMID:24128862
- ctnnb1: (Adult, RT-PCR) PMID:24920039; (Juvenile:Days 30-44, RT-PCR) PMID:24920039
- ctsd: (Adult, northern) PMID:12354659
- ctsl.1: (Adult, RT-PCR) PMID:17027199
- ctsla: (Adult, RT-PCR) PMID:17027199
- cyld: (Adult, RT-PCR) PMID:33982884
- cyp11a1.1: (Adult, RT-PCR) PMID:29196300; (Adult, RT-PCR) PMID:28856758
- cyp11a1.2: (Juvenile:Days 30-44, RT-PCR) PMID:34932120; (Juvenile:Days 45-89, RT-PCR) PMID:34932120; 2 more
- cyp11c1: (Adult, RNA in situ) PMID:32222764; (Adult, RNA in situ) PMID:33724412; 11 more
- cyp17a1: (Juvenile:Days 30-44, immunohistochemistry) PMID:21963961; (Larval:Days 21-29, RT-PCR) PMID:28893856; 13 more
- cyp17a2: (Adult, RT-PCR) PMID:29196300
- cyp19a1a: (Juvenile:Days 45-89, RT-PCR) PMID:31533925; (Juvenile:Days 45-89, RT-PCR) PMID:33309050; 9 more
- cyp19a1b: (Adult, RT-PCR) PMID:16458310; (Adult, RT-PCR) PMID:29196300; 3 more
- cyp1a: (Adult, RT-PCR) PMID:17445853
- cyp1b1: (Adult, RT-PCR) PMID:17445853
- cyp1c1: (Adult, RT-PCR) PMID:17445853
- cyp1c2: (Adult, RT-PCR) PMID:17445853
- cyp26a1: (Juvenile:Days 30-44, RNA in situ) PMID:24040125; (Juvenile:Days 30-44, RT-PCR) PMID:25687389; 6 more
- cyp26b1: (Adult, RT-PCR) PMID:25966166; (Adult, RT-PCR) PMID:25687389; 2 more
- cyp26c1: (Juvenile:Days 30-44, RT-PCR) PMID:25687389; (Adult, RT-PCR) PMID:25687389; 1 more
- cyp2p6: (Adult, RT-PCR) PMID:17157820
- cyp51a1: (Adult, RT-PCR) PMID:24361620
- daxx: (Adult, RT-PCR) PMID:25862973
- dazl: (Juvenile:Days 45-89, RT-PCR) PMID:28893856; (Juvenile:Days 30-44, RT-PCR) PMID:28893856; 6 more
- dcc (DCC netrin 1 receptor): (Adult, RT-PCR) PMID:12351191
- dcst2 (DC-STAMP domain containing 2): (Adult, RT-PCR) PMID:40736578
- ddit4: (Adult, RT-PCR) PMID:23300740
- ddx4: (Adult, RNA in situ) PMID:33724412; (Adult, RNA in situ) PMID:21483806; 25 more
- ddx5: (Adult, RNA in situ) PMID:32873816
- dhfr: (Juvenile:Days 30-44, RT-PCR) PMID:38324257
- dhh: (Adult, RT-PCR) PMID:30300574
- dicer1: (Adult, RT-PCR) PMID:26124959
- dio1: (Adult, RT-PCR) PMID:30817317
- dio3a: (Adult, RT-PCR) PMID:30817317
- dio3b: (Adult, RT-PCR) PMID:30817317
- dmc1: (Juvenile:Days 30-44, RT-PCR) PMID:33524105; (Adult, western) PMID:32092049; 1 more
- dmrt1: (Adult, RNA in situ) PMID:32222764; (Adult, RNA in situ) PMID:15809088; 16 more
- dmrt2a: (Adult, RT-PCR) PMID:18358846
- dmrt3a: (Adult, RT-PCR) PMID:18282142
- dmrta2: (Adult, RT-PCR) PMID:15474464; (Adult, RNA in situ) PMID:15474464
- dnaaf4: (Adult, RT-PCR) PMID:23650548
- dnah2: (Adult, RNA in situ) PMID:29741156
- dnah5: (Adult, RNA in situ) PMID:29741156
- dnah6 (dynein, axonemal, heavy chain 6): (Adult, RNA in situ) PMID:29741156
- dnah9: (Adult, RNA in situ) PMID:29741156
- dnd1: (Larval:Days 21-29, RT-PCR) PMID:28893856; (Adult, RT-PCR) PMID:28893856; 7 more
- dnmt3aa: (Adult, RT-PCR) PMID:22450363
- dnmt3ab (DNA methyltransferase 3 alpha b): (Adult, RT-PCR) PMID:22450363
- dnmt3ba: (Adult, RT-PCR) PMID:22450363
- dnmt3bb.1: (Adult, RT-PCR) PMID:22450363
- dnmt3bb.2: (Adult, RT-PCR) PMID:22450363
- dnmt3bb.3: (Adult, RT-PCR) PMID:22450363
- drc9: (Adult, RT-PCR) PMID:24787902
- dre-let-7h: (Adult, RNA-seq) PMID:35020925
- dre-let-7i: (Adult, RNA-seq) PMID:35020925
- dre-mir-107: (Adult, RNA-seq) PMID:35020925
- dre-mir-130a-1 (microRNA 130a-1): (Adult, RNA-seq) PMID:35020925
- dre-mir-135a: (Adult, RNA-seq) PMID:35020925
- dre-mir-139: (Adult, RNA-seq) PMID:35020925
- dre-mir-143-1 (microRNA 143-1): (Adult, RNA-seq) PMID:35020925
- dre-mir-146b-1: (Adult, RNA-seq) PMID:35020925
- dre-mir-152 (microRNA 152): (Adult, RNA-seq) PMID:35020925
- dre-mir-153a: (Adult, RNA-seq) PMID:35020925
- dre-mir-15b: (Adult, RNA-seq) PMID:35020925
- dre-mir-182: (Adult, RNA-seq) PMID:35020925
- dre-mir-183: (Adult, RNA-seq) PMID:35020925
- dre-mir-190a: (Adult, RNA-seq) PMID:35020925
- dre-mir-205: (Adult, RNA-seq) PMID:35020925
- dre-mir-214aos: (Adult, RNA-seq) PMID:35020925
- dre-mir-216a: (Adult, RNA-seq) PMID:35020925
- dre-mir-216b: (Adult, RNA-seq) PMID:35020925
- dre-mir-222: (Adult, RNA-seq) PMID:35020925
- dre-mir-26b: (Adult, RNA-seq) PMID:35020925
- dre-mir-27e: (Adult, RNA-seq) PMID:35020925
- dre-mir-301a-1: (Adult, RNA-seq) PMID:35020925
- dre-mir-30b: (Adult, RNA-seq) PMID:35020925
- dre-mir-31: (Adult, RNA-seq) PMID:35020925
- dre-mir-429: (Adult, RT-PCR) PMID:29579206; (Adult, RNA-seq) PMID:35020925
- dre-mir-451a: (Adult, RNA-seq) PMID:35020925
- dre-mir-462: (Adult, RNA-seq) PMID:35020925
- dre-mir-551: (Adult, RNA-seq) PMID:35020925
- dre-mir-723: (Adult, RNA-seq) PMID:35020925
- dre-mir-731: (Adult, RNA-seq) PMID:35020925
- dre-mir-7547os: (Adult, RNA-seq) PMID:35020925
- dre-mir-7ba: (Adult, RNA-seq) PMID:35020925
- dre-mir-96: (Adult, RNA-seq) PMID:35020925
- dre-mir-99-1: (Adult, RNA-seq) PMID:35020925
- dre-mir-99-2: (Adult, RNA-seq) PMID:35020925
- dusp6: (Adult, RT-PCR) PMID:29544468
- e2f5: (Adult, RT-PCR) PMID:19578977
- eed: (Adult, RT-PCR) PMID:34831364; (Adult, RT-PCR) PMID:29985950
- eef1a1a: (Adult, RT-PCR) PMID:31950975
- eef1a1b: (Adult, RT-PCR) PMID:31950975
- eef1a1l1: (Adult, RT-PCR) PMID:31950975
- eef1a2 (eukaryotic translation elongation factor 1 alpha 2): (Adult, RT-PCR) PMID:31950975
- egf: (Adult, RT-PCR) PMID:35111746; (Adult, RT-PCR) PMID:15115721; 1 more
- egfra: (Adult, northern) PMID:15115721; (Adult, RT-PCR) PMID:15115721; 2 more
- egln1a: (Adult, RT-PCR) PMID:38492922
- egln1b: (Adult, RT-PCR) PMID:38492922
- ehd1a: (Adult, RT-PCR) PMID:35149593
- ehd1b: (Adult, RT-PCR) PMID:35149593
- ehd3: (Adult, RT-PCR) PMID:35149593
- elovl2: (Adult, RT-PCR) PMID:32880080; (Adult, RT-PCR) PMID:19615462
- elovl4a: (Adult, RT-PCR) PMID:20601113
- elovl4b: (Adult, RT-PCR) PMID:20601113
- elovl5: (Adult, RT-PCR) PMID:32880080; (Adult, RT-PCR) PMID:19615462
- eng: (Adult, RT-PCR) PMID:31064821
- eno1a: (Adult, RT-PCR) PMID:25985063
- epas1b: (Adult, RT-PCR) PMID:16997637
- epg5: (Adult, RT-PCR) PMID:30806141
- esr1: (Adult, RT-PCR) PMID:39475794; (Adult, RT-PCR) PMID:29196300; 2 more
- esr2a: (Adult, RT-PCR) PMID:29196300; (Adult, RT-PCR) PMID:12021076; 1 more
- esr2b: (Adult, RT-PCR) PMID:12021076; (Adult, RT-PCR) PMID:29196300; 1 more
- etv7: (Adult, RT-PCR) PMID:24357328
- exorh: (Adult, expression assay) PMID:26450929
- eys: (Adult, RT-PCR) PMID:31120796
- ezh1: (Adult, RT-PCR) PMID:29985950
- ezh2: (Adult, RT-PCR) PMID:29985950
- fabp10a: (Adult, RT-PCR) PMID:16857010; (Adult, RT-PCR) PMID:24299108
- fabp10b: (Adult, RT-PCR) PMID:19843178; (Adult, RT-PCR) PMID:24299108
- fabp1b.1: (Adult, RT-PCR) PMID:19953126
- fabp1b.2: (Adult, RT-PCR) PMID:26658423
- fabp3: (Adult, RT-PCR) PMID:17480210
- fabp4a: (Adult, RT-PCR) PMID:22520026; (Adult, RT-PCR) PMID:17480210
- fabp7a: (Adult, RT-PCR) PMID:24299108
- fabp7b: (Adult, RT-PCR) PMID:24299108
- fads2: (Adult, RT-PCR) PMID:19615462
- fam76b: (Adult, RT-PCR) PMID:37838209
- fancl: (Juvenile:Days 30-44, RNA in situ) PMID:20661450
- fbxo3: (Adult, RT-PCR) PMID:32859728
- fdx1: (Adult, RT-PCR) PMID:26650568
- fdx1b: (Adult, RT-PCR) PMID:26650568
- figla (folliculogenesis specific bHLH transcription factor): (Adult, RT-PCR) PMID:30184072
- fmr1: (Adult, immunohistochemistry) PMID:15818485
- folr: (Juvenile:Days 30-44, RT-PCR) PMID:38324257
- foxl2a: (Juvenile:Days 30-44, RT-PCR) PMID:28203731; (Adult, RT-PCR) PMID:28193729
- foxl2b: (Adult, RT-PCR) PMID:28193729
- foxo3a: (Adult, RT-PCR) PMID:20674670
- foxp3a: (Juvenile:Days 45-89, RT-PCR) PMID:33309050; (Adult, RT-PCR) PMID:33309050; 1 more
- foxp3b: (Juvenile:Days 45-89, RT-PCR) PMID:33309050; (Adult, RT-PCR) PMID:33309050
- fpgs: (Juvenile:Days 30-44, RT-PCR) PMID:38324257
- fshb: (Adult, RT-PCR) PMID:36801393; (Adult, RT-PCR) PMID:15728795
- fshr: (Adult, RT-PCR) PMID:39475794; (Adult, RT-PCR) PMID:41465365; 4 more
- fth1a: (Adult, RT-PCR) PMID:25985063
- fto: (Adult, RT-PCR) PMID:39414090
- fundc1: (Adult, RT-PCR) PMID:31827208
- fxr1: (Adult, western) PMID:15326209; (Adult, immunohistochemistry) PMID:15326209
- gaa: (Adult, RT-PCR) PMID:28045567
- galnt3: (Adult, RT-PCR) PMID:40306380
- galr2a: (Adult, RT-PCR) PMID:35293264
- galr2b: (Adult, RT-PCR) PMID:35293264
- gapdh: (Adult, RT-PCR) PMID:16210364
- gata4: (Adult, RNA in situ) PMID:31399485
- gc: (Adult, RT-PCR) PMID:20471496
- gcm2: (Adult, RT-PCR) PMID:15581882
- gdf11: (Adult, RT-PCR) PMID:15886039
- gdf3: (Adult, RT-PCR) PMID:35222539
- gdf7: (Adult, RT-PCR) PMID:10022976
- gdf9: (Adult, RNA in situ) PMID:31399485; (Adult, RT-PCR) PMID:34932120; 1 more
- gdnfa: (Adult, RT-PCR) PMID:35455974
- gdnfb: (Adult, RT-PCR) PMID:35455974
- gfra1a: (Adult, RT-PCR) PMID:35455974; (Adult, RT-PCR) PMID:30300574
- gfra1b: (Adult, RT-PCR) PMID:35455974
- ggh: (Juvenile:Days 30-44, RT-PCR) PMID:38324257
- gh1: (Adult, RT-PCR) PMID:31693487
- ghrhra (growth hormone releasing hormone receptor a): (Adult, RT-PCR) PMID:15713535; (Adult, RT-PCR) PMID:18757498
- ghrhrl: (Adult, RT-PCR) PMID:18757498
- ghrl: (Adult, RT-PCR) PMID:19027742
- gig2a: (Adult, RT-PCR) PMID:23593256
- gig2d: (Adult, RT-PCR) PMID:23593256
- gig2e (grass carp reovirus (GCRV)-induced gene 2e): (Adult, RT-PCR) PMID:23593256
- gig2h: (Adult, RT-PCR) PMID:23593256
- gig2i: (Adult, RT-PCR) PMID:23593256
- gig2j: (Adult, RT-PCR) PMID:23593256
- gig2k: (Adult, RT-PCR) PMID:23593256
- gig2l: (Adult, RT-PCR) PMID:23593256
- gig2n: (Adult, RT-PCR) PMID:23593256
- gig2o (grass carp reovirus (GCRV)-induced gene 2o): (Adult, RT-PCR) PMID:23593256
- gig2p: (Adult, RT-PCR) PMID:23593256
- gig2q: (Adult, RT-PCR) PMID:23593256
- gjb1a: (Juvenile:Days 45-89, RT-PCR) PMID:24811980
- gjb8: (Juvenile:Days 45-89, RT-PCR) PMID:24811980
- gjc4a.1 (gap junction protein gamma 4a.1): (Adult, RT-PCR) PMID:17374843
- glis2a: (Adult, RT-PCR) PMID:24069149
- glis2b: (Adult, RT-PCR) PMID:24069149
- glis3: (Adult, RT-PCR) PMID:30555422
- gmcl1: (Adult, RNA in situ) PMID:16759283
- gnaq: (Adult, RT-PCR) PMID:36437928
- gnav1: (Adult, RT-PCR) PMID:19164534
- gngt1: (Adult, RT-PCR) PMID:17306630
- gnrh2: (Adult, RT-PCR) PMID:16132106; (Adult, RT-PCR) PMID:21669817
- gnrh3 (gonadotropin-releasing hormone 3): (Adult, RT-PCR) PMID:21669817
- gnrhr1: (Adult, RT-PCR) PMID:21669817
- gnrhr2: (Adult, RT-PCR) PMID:21669817
- gnrhr3: (Adult, RT-PCR) PMID:21669817
- gnrhr4: (Adult, RT-PCR) PMID:21669817
- gper1: (Adult, RT-PCR) PMID:19228597
- gpia (glucose-6-phosphate isomerase a): (Adult, northern) PMID:19166981; (Adult, RT-PCR) PMID:19166981
- gpr12: (Adult, RNA-seq) PMID:33801713
- gpr132a: (Adult, RT-PCR) PMID:26614909
- gpr132b (G protein-coupled receptor 132b): (Adult, RT-PCR) PMID:26614909
- gpr161a: (Adult, RT-PCR) PMID:31884103
- gpr161b: (Adult, RT-PCR) PMID:31884103
- gpr173 (G protein-coupled receptor 173): (Adult, RT-PCR) PMID:32208925
- gpr185a: (Adult, RNA-seq) PMID:33801713
- gpr185b: (Adult, RNA-seq) PMID:33801713
- gpr3 (G protein-coupled receptor 3): (Adult, RNA-seq) PMID:33801713
- gpr6: (Adult, RNA-seq) PMID:33801713
- greb1: (Adult, RT-PCR) PMID:28606834
- grk4: (Adult, RT-PCR) PMID:36810260
- gsdf: (Adult, expression assay) PMID:21816849; (Adult, immunohistochemistry) PMID:33309050; 15 more
- gsk3aa: (Adult, RT-PCR) PMID:29232857
- gsk3ba: (Adult, RT-PCR) PMID:24920039; (Juvenile:Days 30-44, RT-PCR) PMID:24920039
- gsta.1: (Adult, RT-PCR) PMID:25461745
- gsta3: (Adult, RT-PCR) PMID:25461745
- gstm.1: (Adult, RT-PCR) PMID:25461745
- gstm.2: (Adult, RT-PCR) PMID:25461745
- gstm.3 (glutathione S-transferase mu tandem duplicate 3): (Adult, RT-PCR) PMID:25461745
- gsto1: (Adult, RT-PCR) PMID:25461745
- gsto2: (Adult, RT-PCR) PMID:25461745
- gstp1.2: (Adult, RT-PCR) PMID:25461745
- gstr (glutathione S-transferase rho): (Adult, RT-PCR) PMID:25461745
- gstt1a: (Adult, RT-PCR) PMID:25461745
- gstt1b: (Adult, RT-PCR) PMID:25461745
- gstt2: (Adult, RT-PCR) PMID:25461745
- gstz1: (Adult, RT-PCR) PMID:25461745
- gtf3aa: (Adult, RT-PCR) PMID:31999691
- gtf3ab: (Adult, RT-PCR) PMID:31999691
- gtpbp3: (Adult, RT-PCR) PMID:27184967
- harbi1: (Adult, RT-PCR) PMID:35980103
- haus3: (Adult, RT-PCR) PMID:26269593; (Adult, northern) PMID:26269593
- hemgn: (Adult, RT-PCR) PMID:30097520
- henmt1: (Juvenile:Days 30-44, RNA in situ) PMID:20859253; (Adult, RT-PCR) PMID:20859253
- hepacama: (Adult, RT-PCR) PMID:24824219
- hes2.1: (Adult, RT-PCR) PMID:22808219
- hes6: (Adult, RT-PCR) PMID:22808219
- hif1ab: (Adult, RT-PCR) PMID:16997637
- hif1al: (Adult, RT-PCR) PMID:33037038; (Adult, RT-PCR) PMID:26765566; 1 more
- hnrnpub: (Adult, RNA-seq) PMID:34083748
- hpf1: (Adult, RT-PCR) PMID:29549427
- hsd11b2: (Adult, RT-PCR) PMID:30817317
- hsd17b1: (Adult, RT-PCR) PMID:29849943
- hsd17b2: (Adult, RT-PCR) PMID:17085046
- hsd17b3 (hydroxysteroid 17-beta dehydrogenase 3): (Adult, RT-PCR) PMID:16216911; (Adult, RT-PCR) PMID:29196300; 1 more
- hsd3b1: (Adult, RT-PCR) PMID:33589679; (Adult, RT-PCR) PMID:25974401; 1 more
- hsd3b2: (Juvenile:Days 45-89, RT-PCR) PMID:28893856; (Juvenile:Days 30-44, RT-PCR) PMID:28893856; 5 more
- hsf5: (Adult, western) PMID:30566854
- hsp70.1: (Adult, RT-PCR) PMID:17374843
- hspb1: (Adult, western) PMID:19238587
- hvcn1: (Adult, RT-PCR) PMID:28774948
- id1: (Adult, RT-PCR) PMID:21775673
- id2a: (Adult, RT-PCR) PMID:21775673
- ids: (Adult, RT-PCR) PMID:19761845
- ifitm1 (interferon induced transmembrane protein 1): (Adult, RT-PCR) PMID:25613417
- ifng1r: (Juvenile:Days 45-89, RT-PCR) PMID:33309050; (Adult, RT-PCR) PMID:33309050
- igf2b: (Adult, RT-PCR) PMID:19759899
- igf3: (Adult, western) PMID:21084715; (Adult, western) PMID:33276384; 9 more
- igfbp1a (insulin like growth factor binding protein 1a): (Adult, RT-PCR) PMID:29209278
- igfbp2a: (Adult, RT-PCR) PMID:29209278; (Adult, RT-PCR) PMID:19081843
- igfbp5b: (Adult, RT-PCR) PMID:29209278
- igfbp6a: (Adult, RT-PCR) PMID:29209278; (Adult, RT-PCR) PMID:19279291
- igfbp6b: (Adult, RT-PCR) PMID:19279291
- igfbp7: (Adult, RT-PCR) PMID:19542015
- igsf11: (Adult, RT-PCR) PMID:22916035
- il2rga: (Adult, RT-PCR) PMID:26590317
- il2rgb: (Adult, RT-PCR) PMID:26590317
- il6: (Juvenile:Days 45-89, RT-PCR) PMID:33309050; (Adult, RT-PCR) PMID:33309050
- inha (inhibin subunit alpha): (Adult, RT-PCR) PMID:19602521; (Adult, RT-PCR) PMID:31693487; 1 more
- inhbaa: (Adult, RT-PCR) PMID:18652819
- inhbb: (Adult, RT-PCR) PMID:28856758; (Adult, RT-PCR) PMID:18652819
- insl3: (Adult, western) PMID:38791457; (Juvenile:Days 30-44, RT-PCR) PMID:32222764; 11 more
- insl5a: (Adult, RT-PCR) PMID:20015397; (Adult, RT-PCR) PMID:18852059
- insra: (Adult, RT-PCR) PMID:36659257
- insrb: (Adult, RT-PCR) PMID:36659257
- irf1b: (Adult, RT-PCR) PMID:25535281
- irf4a: (Adult, RT-PCR) PMID:25735871
- irf4b: (Adult, RT-PCR) PMID:25735871
- irf5: (Adult, RT-PCR) PMID:20637800
- irf7: (Adult, RT-PCR) PMID:20637800
- irs1: (Adult, RT-PCR) PMID:29390112
- irx1a: (Adult, RNA in situ) PMID:31450023
- irx1b: (Adult, RNA in situ) PMID:31450023
- irx3a (iroquois homeobox 3a): (Adult, western) PMID:39414090; (Adult, RT-PCR) PMID:39414090
- ism1: (Adult, RT-PCR) PMID:34302859
- itgb1a: (Adult, RT-PCR) PMID:16787535
- itgb1b: (Adult, RT-PCR) PMID:16787535
- itgb1b.1: (Adult, RT-PCR) PMID:16787535
- itgb1b.2: (Adult, RT-PCR) PMID:16787535
- kcna1a: (Adult, RT-PCR) PMID:23636770
- kcna1b: (Adult, RT-PCR) PMID:23636770
- kcnh1a: (Adult, RT-PCR) PMID:22927438
- kcnh1b: (Adult, RT-PCR) PMID:22927438
- kcnh8: (Adult, RT-PCR) PMID:22951640
- kcnj10a: (Adult, RT-PCR) PMID:23636770
- kcnj10b: (Adult, RT-PCR) PMID:23636770
- kcnj13: (Adult, RT-PCR) PMID:17553638
- kcnk5a: (Adult, RT-PCR) PMID:24453984
- kcnk5b: (Adult, RT-PCR) PMID:24453984
- kctd10: (Adult, RT-PCR) PMID:24705121
- keap1a: (Adult, RT-PCR) PMID:18057000
- keap1b: (Adult, RT-PCR) PMID:18057000
- khdrbs1a: (Adult, RT-PCR) PMID:29354154
- khdrbs1b: (Adult, RT-PCR) PMID:29354154
- khdrbs2: (Adult, RT-PCR) PMID:29354154
- khdrbs3: (Adult, RT-PCR) PMID:29354154
- kif11: (Adult, RT-PCR) PMID:36513626
- kif3a: (Adult, RT-PCR) PMID:27470972
- kif5aa: (Adult, RT-PCR) PMID:23684767
- kif5ba: (Adult, RT-PCR) PMID:23684767
- kif5bb (kinesin family member 5B, b): (Adult, RT-PCR) PMID:23684767
- kif5c: (Adult, RT-PCR) PMID:23684767
- kif6 (kinesin family member 6): (Adult, RT-PCR) PMID:25283277
- kiss1: (Adult, RT-PCR) PMID:18927220; (Adult, RT-PCR) PMID:19084576; 2 more
- kiss1ra: (Adult, RT-PCR) PMID:18509165
- kiss2: (Adult, RT-PCR) PMID:18927220; (Adult, RT-PCR) PMID:19084576
- kita: (Adult, RT-PCR) PMID:20200213
- kitb: (Adult, RT-PCR) PMID:20200213
- kitlga: (Adult, RT-PCR) PMID:20200213
- kitlgb: (Adult, RT-PCR) PMID:20200213
- kl: (Adult, RT-PCR) PMID:21725870; (Adult, RNA in situ) PMID:21725870
- lats1: (Adult, RT-PCR) PMID:19842174
- lats2: (Adult, RT-PCR) PMID:19842174
- lbh: (Adult, western) PMID:25999792
- lck: (Adult, RT-PCR) PMID:33309050; (Juvenile:Days 45-89, RT-PCR) PMID:33309050

Structure: testis
Male reproductive organ. Adult zebrafish testes are paired organs forming elongated structures, internally organized into tubules. These tubules are formed by seminiferous epithelium containing cysts of spermatogonia and spermatocytes surrounded by somatic support cells, called Sertoli cells. Cysts are arranged around a lumen containing spermatozoa that is connected to the efferent ducts. The interstitial regions between the tubules contain the steroid-producing Leydig cells, connective tissue, and blood vessels.
Identifier: ZFA:0000598
Synonyms: testes
Parent terms: is a gonad; part of male organism; part of endocrine system
Child terms with annotated genes: spermatid (7); seminiferous tubule (1); spermatogenic cyst (44); spermatocyte (38)
